retinoic acid-responsive element binding
Homo sapiens, miEAA, miRPathDB GO Molecular function mature

microRNAs (1):
hsa-miR-27a-3p
